Set: Lung V2 (HLCA)-ann Finest level-Interstitial Mφ Perivascular
Species: Homo sapiens
Database: Enrichr library Azimuth 2023
Set type: marker genes of a cell type
Resource: https://azimuth.hubmapconsortium.org/

Genes (9):
- AIF1 (allograft inflammatory factor 1)
- CD14 (CD14 molecule)
- FGL2 (fibrinogen like 2)
- GPR183 (G protein-coupled receptor 183)
- HLA-DPA1 (major histocompatibility complex, class II, DP alpha 1)
- HLA-DPB1 (major histocompatibility complex, class II, DP beta 1)
- MS4A6A (membrane spanning 4-domains A6A)
- RNASE1 (ribonuclease A family member 1, pancreatic)
- RNASE6 (ribonuclease A family member 6)
